Organism: Homo sapiens
Source: Harmonizome dataset HMDB Metabolites of Enzymes
Set type: metabolite
Association: protein-metabolite associations by manual literature curation
Measurement: association by literature curation

Genes (34):
APOA1 APOA4 APOA5 APOB APOC3 APOE CD36 CEL CES1 CETP CPT1A CPT1B CPT2 DGAT1 DGAT2 LIPA LIPC LIPE LIPF LIPG LPL MGLL MOGAT1 MOGAT2 MOGAT3
MTTP P4HB PLB1 PNLIP PNLIPRP1 PNLIPRP2 PNPLA3 PNPLA4 SLC27A1

Set: TG(18:0/20:2n6/22:1(13Z))
Link: http://www.hmdb.ca/metabolites/HMDB45137
